NR2F1 (nuclear receptor subfamily 2 group F member 1)
Homo sapiens, ChEA3 tissue library, pancreas

Content: genes co-expressed with the factor in samples of this tissue

Co-expressed genes (300):
HOXB8 SEMA3A HTR6 OSR1 RAB27B NRROS SLC5A3 ICAM5 DOCK11 THSD1 GAS1 SLC39A10 SFRP1 RP11-819M15.2 GINS4 RP11-761N21.2 TFAP2A RTTN RP11-864G5.1 LMNTD1 CUBN COL6A4P1 FAM86GP PSPC1P1 ANKRD50
TDGP1 NKX2-5 CTD-2516K3.3 CBY2 HSD17B1P1 CCT7P2 HOXB9 MTCYBP21 SPRY4 RP11-329A14.1 F2R EPHA4 ALDH7A1 CCDC68 ALG1L13P IL27RA RP11-77K12.1 RSPO4 SLC6A12 GPSM2 RP11-216L13.17 UBE2E3 SEMA6B ZNF280A GABRD
RP11-178C3.8 SHC3 H2AP RGS4 MTND5P1 UHRF2 ABCA10 NUF2 HK2P1 RAP2B RPL7P30 EREG RP11-203P23.2 RUMY3 PDE10A NFU1P2 COLGALT1 RTL3 NBPF7P LOC102723475 RCAN1 IGF2BP3 RP11-331H2.4 CCNHP1 FSD1
DNER C1QL4 CARM1 SPTLC1P1 BRINP3 MOK RP11-78H18.2 RP11-575G13.2 HOXB2 EBF3 FMNL2 MRPL30 AP1S1 CHEK2 NT5C1A ME2 AC009487.6 APOBEC3C CEP170 HMMR RGMB LIX1L SNRPEP4 TCF7 RP11-550F7.1
ZNF217 GPAT3 PRPS2 SPACDR SLC25A41 GNE DDR2 AC018641.7 DDX50P2 SIX1 HSPB1P1 RP11-339B21.8 ADARB1 PRRX2 MAP2K2 DENND10P1 CYB5B ASMTL RASL10B RP11-312J18.5 UGT1A12P PKD1L1 INTS13 CCDC166 DKKL1
CKS1BP3 RP11-96J15.1 SEMA3D SNTB2 AC012512.1 PRDM8 FOXD2 IGF2BP2 SLC38A2 TBC1D3P1 NPAS1 PALM AC104843.3 TUBB4A SUPT16HP1 SRPK1 KCNIP3 GOLGA8H GART SGK1 DUXAP8 ADGRG6 ANKRD34B CNN2P9 ERMP1
RP11-573D15.1 DLX1 MTND6P21 PALD1 DNM1L ASPM PGAP1 GFM2 VIM ANKIB1 CDC20P1 ERCC1 KIF20B SH3TC2 RBBP7 ADAM11 CALB2 SMARCD2 VTA1P1 NDC1 LIPA NOC3L NT5E DHTKD1 C10orf62
EIF2S3 RRP1B MBTPS2 RP3-497J21.1 CCDC77 CTD-2554C21.1 RP11-251G23.2 PYGB DPYSL5 SEPTIN10P1 RP11-681N23.1 SNRPGP2 RP11-137J7.3 NUP155 RP11-1223D19.2 TPTE2P6 SERPINB9 RP11-390K5.1 RP11-3J10.7 LDHBP3 AC021021.1 FAM8A6P SLC45A1 DCAF8L2 RPL24P7
FAM86JP PTCD3 ADD2 LMNB1 ANKRD13B PHLDA1 ADTRP ARMC12 PHF6 MTCO1P28 RP11-130L8.3 DESI2 AK4P3 TAF5 EEF1E1P1 ULBP3 CTF1 HNRNPA1P10 AC007919.18 DNAJC2 SLC25A6P5 CAPRIN2 TTK RPL35P5 YBX1
EPOP HCN2 SIX4 ZMYM1 DRC11 MYC PTX3 OGFRL1 ZNF300 SRGN ISM2 ARMC10P1 MCCC2 HIP1 IRX5 AIFM1 SEMA3C ALDH4A1 LIG3 PPIAP9 MRPL50P1 NLGN2 CGREF1 STMN3 EPHX4
KHSRP DFFA DENND5B RP11-294L11.1 AC005517.3 AC009302.2 NDUFV3 NMT2 FEZ2 RP11-382N13.3 PRR25 RP11-545J16.1 CLDN11 DLX4 ARL4C TXLNG SPRY2 LOC102724560 RPL17P22 RBBP8P1 HMGA1P8 PTMS HSPA8P1 TRIM55 CCDC71L
CPSF4 DHFR GEMIN5 CASTOR1 RP11-321A17.3 PDHX BTF3L4P3 STK17A PHB2 JADE3 AC011290.5 OLA1 PDHA1 ORC5 CDCA7 SMURF2 CDK16 CALML6 ERI1 GJC1 KIF14 DLGAP5 SCML2P2 CSE1L RP11-570P14.1
